# regulation of axonogenesis (GO:0050770)

Organism: Danio rerio
Source: FishEnrichr library GO Biological Process GeneRIF Predicted zscore
Set type: genes predicted for the term from their co-expression with genes already linked to it

Genes (114):
actl6a akap12b alcamb anln apela arf5 asb11 aspm atp2b1a aurka avd brd2a ccnd1 ccne1 cdc25b cdh1 cdk2 cdk9 cdt1 cenpw cfdp1 chd7 cnot8 ctcf ctnna1
ddx27 ddx39ab dhfr dkc1 dtl dvl2 egr2b eif4ebp3l elavl1a esco2 etv4 ezh2 fbl fgfr1a foxh1 foxi1 galnt3 gdf3 gdf9 gspt1l hcfc1a hdac1 her5 id1 irag2
itga5 kri1 larp7 lbr leo1 lepr mapk14a mdm2 metap2b micall2b mych nanog ncapd2 ncaph ndel1b nipblb nolc1 nop10 nsmaf nucleolin pak4 pcna pias4a pip5k1aa plrg1
pnrc2 pou5f3 prmt6 prps1a rac1a racgap1 rarab ror2 ruvbl1 ryk sae1 sall4 sass6 slc43a1a smad5 smarca4a smo snai1a snu13b snw1 sox11b sox19a sox3 ssrp1a stm
tbp tbx16 tdgf1 tmprss4a tnpo2a tor1 ttk uhrf1 unga utp25 utp4 vgll4l vox vrtn
